CDX1 human tf ARCHS4 coexpression
Homo sapiens, Enrichr library ARCHS4 TFs Coexp

Set type: genes whose expression correlates most with the named gene across public RNA-seq samples
Resource: http://amp.pharm.mssm.edu/archs4

Genes (299):
TMEM238L, KLF5, GPA33, SLC46A3, UGT2B17, GNA11, MALRD1, AQP8, ACE2, FXYD3, MYO7B, RP11-903H12.5, ATP2C2, ADAMDEC1, SLC10A2, GIPC2, SLC5A1, CDX2, GPR160, ANKS4B, CLCA4, SPINK4, MUC13, HNF4A, MEP1B,
FABP6, IGHA2, MEP1A, ARL14, CDH17, TJP3, MYH14, ADTRP, GCNT3, C11orf86, EPS8L3, SUCLG2, GUCY2C, INAVA, SEMA4G, NR1I2, MGAT4B, ESRRA, CDHR5, SLC6A19, CYP4F2, RP11-1223D19.2, MYO5B, RNF186, SMPD3,
CCL15-CCL14, AGR2, MUC12, AHCYL2, C3orf85, TRIM31, MISP, CEACAM1, TM4SF20, ITLN1, MALL, DGAT1, OLFM4, IL22RA1, IGKV3D-11, TMEM82, ITM2C, RP11-77K12.5, SLC5A9, CDHR2, IGHV3-74, OVOL1, TMIGD1, KCNQ1, LRRC19,
GBA3, SELENOP, CREB3L3, MOGAT2, ACE, NOS2, SLC5A12, SLC15A1, ST6GALNAC1, CA4, GUCA2A, PBLD, CLDN7, HKDC1, CGN, B3GNT3, NAALADL1, TMPRSS2, GUCA2B, APOBEC1, RP11-141C7.5, PDXDC1, SDCBP2, PRR15, AC025263.3,
ADGRG7, PLEKHG6, ZG16, CAPN9, NAT2, TMEM45B, NEURL1B, ENPEP, IHH, NR1H4, NBL1, ERICH4, HSD11B2, FABP2, GGT6, MTTP, MLEC, USH1C, MS4A12, DMBT1, REG3A, LRRC66, DEFA5, PLA2G2A, ATP8B1,
CPO, TFF3, FAM3D, GPR15LG, CYP4F12, PRR15L, HPGD, CLRN3, ENTPD8, SLC26A2, ADH1C, SULT1A1, AMN, ENTPD5, DHRS11, FUT3, BAIAP2L2, SACK1E, PTPRH, RP11-64D22.5, IGHA1, PDZK1, LLGL2, ABCB1, ST14,
TMEM139, MUC17, HSD17B11, DUOX2, CBLC, BCL2L15, MGAM, KCNJ13, SULT1A4, ZBTB45P1, CCL11, DQX1, ALDOB, CXCL14, EPB41L4B, SLC13A2, CHP2, XDH, CLDN23, CYP2C18, SLC51B, MUC2, PLCB3, ACADS, TUBAL3,
NXPE1, SMIM31, NLRP6, SULT1A3, ABCG2, FLVCR2, CLDN15, TRIM15, CCL25, LRRC31, MYO15B, GBP3, ERN2, PLS1, XPNPEP2, MUC3A, SLC39A5, CDH1, CLDN3, FCGBP, MYRFL, CA7, NHERF4, DPEP1, IGKV2-30,
FABP1, CNNM4, MYO1D, HEPH, IGKV3-20, TPRN, SLC9A3, FUT6, MGAM2, NR3C2, CEACAM7, IGKC, PHGR1, SLC26A3, RBM47, CAPN5, JCHAIN, VIL1, ANPEP, SELENBP1, C17orf78, CES2, SLC9A2, MYO1A, TMEM253,
PRAP1, VDR, ANO9, CALML4, URAD, LYPD8, KCNK5, PYY, EPCAM, ARHGEF16, HSD17B2, GMDS, CLDN4, RP11-84A14.6, PCK2, TMEM54, SI, C1orf115, RBP2, PIGR, ITLN2, PRSS8, TDP2, NXPE4, KHK,
CASP5, RETSAT, MAOA, SLC17A4, ACSL5, CDC42EP5, ELF3, POF1B, NOX1, RAPGEFL1, AOC1, TSPAN8, ENPP7, BTNL3, REG4, SEC16B, CLCA1, CCDC68, NBPF5P, PPP1R14D, SLC44A4, SLC23A1, MTMR11, ETHE1, PDZK1P1,
HHLA2, TST, VILL, ISX, RP11-77K12.7, UGT2A3, MST1R, AKR7A3, HNF4G, CEACAM20, SLC7A9, FAM3B, CES3, ATP10B, BTNL8, SOWAHA, RETNLB, TBX10, DEFA6, B3GALT5, TM6SF2, REP15, KRT20, SULT1A2
